# lamin filament

Organism: Rattus norvegicus
Source: Gene Ontology annotations
Aspect: cellular component
Evidence codes: IBA biological aspect of ancestor; ISO sequence orthology

Any of a group of intermediate-filament proteins that form the fibrous matrix on the inner surface of the nuclear envelope. They are classified as lamins A, B and C.

Genes annotated directly (1):
- Narf (nuclear prelamin A recognition factor): is active in, IBA | located in, ISO

Genes annotated directly: located in, ISO (4):
- Eif6 (eukaryotic translation initiation factor 6)
- Lmna (lamin A/C)
- Lmnb1 (lamin B1)
- Lmnb2 (lamin B2)

Identifier: GO:0005638
Synonyms: type V intermediate filament
Parent terms: is a intermediate filament; part of nuclear lamina
